GO term: neurofibrillary tangle
Species: Rattus norvegicus
Database: Gene Ontology annotations
Description: Intracellular mass of paired, helically wound protein filaments (also called PHF) lying in the cytoplasm of neuronal cell bodies and neuritic cell processes. Neurofibrillary tangles contain an abnormally phosphorylated form of a microtubule-associated protein, tau. The shape of these inclusions may resemble a flame or a star.
Identifier: GO:0097418
Parent terms: is a inclusion body
Aspect: cellular component
Evidence codes: ISO sequence orthology; ISS sequence or structural similarity

Genes annotated directly (5):
- Clu (clusterin): located in, ISS; ISO
- Mapt (microtubule-associated protein tau): located in, ISO
- Nefh (neurofilament heavy chain): located in, ISO
- Nefm (neurofilament medium chain): located in, ISO
- Picalm (phosphatidylinositol binding clathrin assembly protein): located in, ISS; ISO
